Organism: Xenopus laevis
Source: Alliance of Genome Resources disease annotations
Evidence codes: IEA electronic annotation

Associated genes (2):
- depdc5.L (DEP domain containing 5 L homeolog): implicated via orthology, IEA based on DEPDC5 (Hsa)
- depdc5.S (DEP domain containing 5 S homeolog): implicated via orthology, IEA based on DEPDC5 (Hsa)

Disease: developmental and epileptic encephalopathy 111
A developmental and epileptic encephalopathy that is characterized by early-onset refractory seizures, global developmental delay, hypotonia, impaired gross motor development, impaired intellectual development, and absent speech and that has material basis in homozygous mutation in the DEPDC5 gene on chromosome 22q12.
Identifier: DOID:0051083
Synonyms: DEE111
Parent terms: is a autosomal recessive disease; is a developmental and epileptic encephalopathy
